Organism: Caenorhabditis elegans
Source: WormEnrichr library Coexpression Predicted GO Cellular Component 2018
Set type: genes predicted for the term from their co-expression with genes already linked to it

Genes (158):
abi-1 acl-11 acl-6 air-1 aka-1 atx-3 bath-42 C01G5.5 C30F12.2 C45G9.2 C55B6.1 cas-2 catp-6 cchl-1 ccnk-1 cdc-25.1 cdc-48.1 cdc-7 cec-10 cep-1 clk-2 cmtr-2 cpb-3 cua-1 cutc-1
cyb-2.1 cyb-2.2 daf-18 deps-1 dgtr-1 drp-1 dsb-2 dvc-1 edc-3 ego-1 ehbp-1 eif-2A eri-1 F25G6.9 F26F2.7 F35G2.1 F44B9.8 F44E7.4 fsn-1 fzo-1 gen-1 gla-3 gld-3 glp-1 gna-2
gon-14 gon-4 got-2.1 gtbp-1 him-17 him-3 him-8 hira-1 hmgr-1 hop-1 hpr-17 hxk-1 ima-1 ima-2 ire-1 K05C4.5 lag-1 letm-1 meg-1 meg-2 meg-3 meg-4 mel-26 mes-1 met-2
mex-5 mex-6 mre-11 mrp-4 msh-2 mut-14 mut-7 natc-1 nfx-1 nish-1 nmrk-1 npp-10 npp-15 npp-9 ntl-2.2 oma-2 orc-1 pas-2 patr-1 pgs-1 pigc-1 pink-1 plk-1 pold-1 pos-1
ptp-2 puf-5 puf-8 R05D3.12 rad-51 rad-54.L rad-8 rars-2 rbbp-5 rmd-1 rpn-1 rpn-5 rpn-9 rpoa-2 rpt-1 rpt-2 rpt-3 rrf-3 rtel-1 sahd-1 skpt-1 smc-5 smc-6 snpc-1.2 spn-4
spo-11 spr-2 spsb-2 srgp-1 supr-1 syp-4 T05H10.1 T12C9.7 tbc-2 tbp-1 tdpt-1 tftc-3 tra-2 tut-2 uba-1 ufd-3 ugtp-1 usip-1 usp28 vha-7 vps-16 vps-35 wago-1 wdr-4 wee-1.3
wrn-1 xpo-3 Y45F3A.9 ythc-2 zim-3 zipt-11 ZK524.4 zyg-11

Gene set: lysosomal membrane (GO:0005765)
